HTR3B (Homo sapiens): relations recorded in MSigDB transcription factor motif sets

HTR3B has its expression controlled by FOXO4; HMGA1; IRF1; MECOM; NF1; ONECUT1; REL; RELA; SOX5; SPI1; SRY; STAT4; STAT5A; STAT6.